MOSQUITO BITE SIZE
Homo sapiens, Enrichr library GWAS Catalog 2025

Set type: genes mapped to variants associated with a trait
Resource: https://www.ebi.ac.uk/gwas

Genes (91):
STARD3NL, C2, AUTS2, TNKS, APPL2, HLA-DQB1, SLC22A5, SFXN1, ZRANB3, ASIC2, KDR, BLTP1, DARS1, FUT6, INSIG2, CDCA7, IL10, RUNX2, IL6R, SP3, TNC, ZNF236, SAMD3, IKZF1, USP34,
USP22, HHAT, ERICH6, ST6GALNAC3, TNFSF8, ANKRD45, LRRC4C, AFG2A, CDH12, FOXK1, FAS, KCNQ1, LRATD2, BACH2, IL21, CBLB, ADAM15, MICA, XRN1, PDLIM4, TRIB1, NPIPB7, SPMIP7, UBAP2, ZNF423,
FNIP1, RBM47, KIF3A, IL21R, HAUS8, RUNX3, UNC13C, GNG11, NCOR2, CSF2RB, HLA-DQA2, XYLT1, CSRP3, ETS1, TMEM132D, NOS1AP, VARS1, CPEB4, PLEC, FGF2, DDX39B, STAT6, TNFRSF8, GNGT1, SLC4A4,
HRH2, BBS12, ACTN1, RAPGEF6, PARPBP, DCC, R3HDM1, SLC25A37, LRCH1, DYRK2, CDC42SE2, PRKN, BRD3, LPP, CLIC5, EN1
